# regulation of retrograde trans-synaptic signaling by endocanabinoid

Organism: Macaca mulatta
Source: Gene Ontology annotations
Aspect: biological process
Evidence codes: IEA electronic annotation

Any process that modulates the frequency, rate or extent of retrograde trans-synaptic signaling by an endocannabinoid.

Genes annotated directly: involved in, IEA (4):
- FABP5 (fatty acid binding protein 5)
- MGLL (monoglyceride lipase)
- ABHD6 (abhydrolase domain containing 6, acylglycerol lipase)
- PLCB1 (phospholipase C beta 1)

Identifier: GO:0099178
Parent terms: is a regulation of trans-synaptic signaling
Regulates: regulates retrograde trans-synaptic signaling by endocannabinoid
